microRNA set: SHCBP1
Species: Homo sapiens
Database: miEAA, miRTarBase mature

microRNAs (26):
hsa-miR-1183, hsa-miR-146a-5p, hsa-miR-146b-5p, hsa-miR-193b-3p, hsa-miR-19a-3p, hsa-miR-19b-3p, hsa-miR-200b-3p, hsa-miR-200c-3p, hsa-miR-2115-3p, hsa-miR-32-5p, hsa-miR-33a-5p, hsa-miR-340-5p, hsa-miR-34a-3p, hsa-miR-3614-5p, hsa-miR-425-5p, hsa-miR-429, hsa-miR-4433a-3p, hsa-miR-455-3p, hsa-miR-4768-3p, hsa-miR-4773, hsa-miR-5003-3p, hsa-miR-580-3p, hsa-miR-589-5p, hsa-miR-6500-3p, hsa-miR-7153-5p,
hsa-miR-877-3p
